Organism: Homo sapiens
Source: Enrichr library PFOCR Pathways 2023
Set type: genes read from a pathway figure of a published paper
Resource: https://pfocr.wikipathways.org/

Genes (23):
- AKT3 (AKT serine/threonine kinase 3)
- ELK1 (ETS transcription factor ELK1)
- GRB2 (growth factor receptor bound protein 2)
- GYS2 (glycogen synthase 2)
- HRAS (HRas proto-oncogene, GTPase)
- IRS1 (insulin receptor substrate 1)
- IRS2 (insulin receptor substrate 2)
- KRAS (KRas proto-oncogene, GTPase)
- MAP2 (microtubule associated protein 2)
- MAP2K1 (mitogen-activated protein kinase kinase 1)
- MAPK1 (mitogen-activated protein kinase 1)
- MAPK3 (mitogen-activated protein kinase 3)
- MKNK1 (MAPK interacting serine/threonine kinase 1)
- MKNK2 (MAPK interacting serine/threonine kinase 2)
- NRAS (NRAS proto-oncogene, GTPase)
- PDPK1 (3-phosphoinositide dependent protein kinase 1)
- PTEN (phosphatase and tensin homolog)
- PTPN1 (protein tyrosine phosphatase non-receptor type 1)
- RAF1 (Raf-1 proto-oncogene, serine/threonine kinase)
- SHC1 (SHC adaptor protein 1)
- SHC2 (SHC adaptor protein 2)
- SOS1 (SOS Ras/Rac guanine nucleotide exchange factor 1)
- SOS2 (SOS Ras/Rho guanine nucleotide exchange factor 2)

Set: PMC4517435 F1
Study: PMC4517435
